# response to iron ion starvation

Organism: Rattus norvegicus
Source: Gene Ontology annotations
Aspect: biological process
Evidence codes: IBA biological aspect of ancestor; IEA electronic annotation; IEP expression pattern; ISO sequence orthology; ISS sequence or structural similarity

Any process that results in a change in state or activity of a cell or an organism (in terms of movement, secretion, enzyme production, gene expression, etc.) as a result of a starvation stimulus, deprivation of iron ion.

Genes annotated directly (4):
- Dele1 (DAP3 binding cell death enhancer 1): involved in, IEA; ISO
- Eif2ak1 (eukaryotic translation initiation factor 2 alpha kinase 1): involved in, ISS; ISO
- Hamp (hepcidin antimicrobial peptide): involved in, IEP PMID:21115976
- Hfe (homeostatic iron regulator): involved in, IEP PMID:16208485; IBA

Identifier: GO:1990641
Parent terms: is a response to metal ion starvation
